CLEC18A (Homo sapiens): relations recorded in curated interaction databases

CLEC18A interacts with ADAMTSL4 (IntAct/BioGRID) [PMID 25416956]; APLP2 (BioGRID) [PMID 33961781]; CANX (BioGRID) [PMID 33961781]; CYSRT1 (IntAct/BioGRID) [PMID 32296183]; DNAJB9 (IntAct/BioGRID) [PMID 26186194, 28514442, 33961781]; DNAJC3 (BioGRID) [PMID 26186194]; HSPA5 (IntAct/BioGRID) [PMID 26186194, 28514442, 33961781]; KRT31 (IntAct/BioGRID) [PMID 32296183]; KRT34 (IntAct/BioGRID) [PMID 32296183]; KRT40 (IntAct/BioGRID) [PMID 25416956]; MANBA (BioGRID) [PMID 26186194]; NOTCH2NLA (IntAct/BioGRID) [PMID 25416956]; PDP1 (BioGRID) [PMID 26186194]; PPP2R2D (IntAct/BioGRID) [PMID 26186194, 28514442, 33961781]; SCRIB (IntAct/BioGRID) [PMID 26186194, 28514442, 33961781]; SSBP2 (IntAct/BioGRID) [PMID 26186194, 28514442, 33961781].